# presumptive neural crest derivative of pelvic urethra of female

Organism: Mus musculus
Source: Alliance of Genome Resources curated wild-type expression
Aspect: anatomical structure

The presumptive neural crest derivative of pelvic urethra of female (TS:23-TS:27). Lineage tracing with a neural crest Cre driver has not been carried out but likely to be neural crest derived given location and presence in both male and female.

Genes expressed here (10):
- Rnf187 (ring finger protein 187): (TS25, RNA in situ); (TS25, RNA in situ) PMID:21905163
- Sox10 (SRY (sex determining region Y)-box 10): (TS25, RNA in situ) PMID:21905163; (TS25, RNA in situ)
- Baz2a (bromodomain adjacent to zinc finger domain, 2A): (TS25, RNA in situ) PMID:21905163; (TS25, RNA in situ)
- Kdm1a (lysine (K)-specific demethylase 1A): (TS25, RNA in situ) PMID:21905163; (TS25, RNA in situ); 2 more
- Dnmt1 (DNA methyltransferase 1): (TS25, RNA in situ) PMID:21905163; (TS25, RNA in situ)
- Cd24a (CD24a antigen): (TS25, RNA in situ) PMID:21905163; (TS25, RNA in situ)
- Bmi1 (Bmi1 proto-oncogene, polycomb ring finger): (TS25, RNA in situ); (TS25, RNA in situ) PMID:21905163
- Gata2 (GATA binding protein 2): (TS25, RNA in situ); (TS25, RNA in situ) PMID:21905163
- Dnmt3a (DNA methyltransferase 3A): (TS25, RNA in situ) PMID:21905163; (TS25, RNA in situ)
- Zeb2 (zinc finger E-box binding homeobox 2): (TS25, RNA in situ) PMID:21905163

Identifier: EMAPA:32288
Parent terms: part of pelvic urethra of female
